leg disc anterior compartment
Drosophila melanogaster, FlyBase phenotype annotations (phenotypic class, or the anatomical structure affected)

The anterior compartment of the leg disc.

Identifier: FBbt:00008113
Synonyms: ventral thoracic disc anterior compartment
Parent terms: is a imaginal disc anterior compartment; part of leg disc

Genes whose perturbation gives this phenotype (1):
- cg (combgap): cg<07659> PMID:10976042
